ZNF721 (zinc finger protein 721)
Homo sapiens, ChEA3 tissue library, retina

Content: genes co-expressed with the factor in samples of this tissue

Co-expressed genes (300):
JMY, ZMYM5, MAP4K3, GPR62, CAPN7, ZMYM2, RCBTB1, METTL14, CEP85L, CNOT7, PSIP1, ZNF197, RP11-213G2.3, BCLAF1, ARB2A, PIK3R1, LATS1, ZNF654, ZNF326, PMS1, ODR4, THAP9, NR1D2, CERKL, GS1-304P7.2,
FZD3, CTAGE3P, ARMC8, RALGPS2, ATF7IP, RBAK, MATR3, ZFP37, ZNF518B, TMEM132B, ARL6, SMARCA5, ZNF138, RCOR3, CCDC181, LARP1B, DYRK2, FAM184A, ZNF655, CD207, TSLIG2, AASDH, MIER3, KDM5B, ZNF879,
OSGEPL1, CNOT6L, SCRN3, STXBP5L, RICTOR, C9orf72, PAPOLG, ZBED8L, PRICKLE2, RLF, BTAF1, EFCAB7, IKZF5, SKIL, GTF2I, PPP4R2, MACO1, RP11-724O16.1, COG3, TTLL7, CDADC1, N4BP2, GS1-304P7.1, ZBTB18, CDKN2AIP,
PCDHA11, TRAPPC13, PHF3, MRPS31P5, ZSCAN12, ZNF678, AKT3, ZNF214, AKAP9, SMC3, PIBF1, ZDBF2, KPNA1, GLCCI1, ZFYVE16, SPATA46, ZHX1, CLHC1, IPMK, CEP290, LCORL, C7orf33, HSF2, MMD2, SECISBP2,
ARID4B, SNAPC3, PPIG, PCF11, PDIK1L, MATCAP2, ANKRD26, SMIM13, RASGEF1B, CCNT2, LEMD1, RSBN1, PPP2R5E, TAFA4, LZTFL1, DDHD2, ARL5B, EMSY, ACVR2A, SPAST, CAND1, KIAA1958, MIOS, RP11-848G14.2, TMEM170B,
MON2, CREB1, PTAR1, ZNF502, ATM, RAB28, PLCL2, ZNF638, B3GAT2, TTC21B, MRLN, TMEM244, TADA1, ZNF488, UBXN4, RMND5A, AMER2, ZNF510, WDR35, PPM1A, ZBTB44, RFX3, CETN3, NAA16, TOP2B,
RBBP4, NFXL1, ATP2B1, AUH, TBL1XR1, NAA35, DCUN1D3, SP4, FOXG1, MTMR6, KMT2E, CNGA3, CCDC82, PPP4R3B, PKN2, PPP1R21, PPIL4, RAB11FIP2, MFSD8, IQCB1, PRPF18, NEK4, ZNF669, BTBD8, AFF4,
KLHL28, ZNF189, AC125232.1, CHD1, VPS36, PTPN13, ZBTB26, ZNF141, LCA5, TRIM9, ZBTB6, ZBTB10, RB1CC1, TRAPPC11, ZCCHC10, FIGLA, INTS8, ANKRD33B, ZNF484, WDR33, AFTPH, USPL1, PAG1, YTHDC1, PCM1,
STAT4, SCARB2, RP11-327P2.7, ARID4A, KIF2A, ZNF10, SRPK2, EPB41L5, PPM1L, SAMTOR, RSBN1L, FSD1L, RP11-1305N21.3, NLK, LHX4, GKAP1, GPBP1, GIN1, DENND1B, RBM27, RAD1P2, INHBB, SENP6, CLASP2, REPS1,
GXYLT1P6, THUMPD2, MPDZ, GUF1, ZNF34, CHD7, TATDN3, LZIC, NT5C3A, CRACD, EPC2, SF3B1, RC3H1, LCOR, DIP2B, DHX36, PCDHA3, KMT5B, RANBP2, NSD3, PUM2, ZNF184, CADM1, PGGT1B, ANKRD49,
SLC36A4, KRIT1, VPS54, CILK1, RP11-174C7.1, ZNF883, PEX1, QTMAN, UBXN7, EAF2, DZIP3, RBM12B, AZIN1, ZNG1B, PPP4R3A, SPAG16, ZNF292, IFT74, PDC, BBIP1, CAMSAP2, NEUROG1, RP11-540B6.3, MSL2, XRN1,
MARCHF1, HADHAP1, YAE1, MTF2, TRAK2, POLK, FAM117B, TLK1, MED13L, XPO4, RP4-777O23.3, U2SURP, SNX13, SP3, RPL5P30, RP4-595K12.2, ZNF518A, COP1, CEP295, ERCC6L2, KRR1, SIRT1, CCT6A2P, FASTKD1, ST7L
